Disease: hamartoma
Species: Saccharomyces cerevisiae S288C
Database: Alliance of Genome Resources disease annotations
Description: A benign neoplasm characterized by disorganized tissue formed by a mixture of cells native to a particular anatomical location.
Identifier: DOID:3462
Synonyms: hamartomas; hamartomatous polyp
Parent terms: is a benign neoplasm
Child terms with annotated genes: hamartoma syndrome (6); multiple benign circumferential skin creases on limbs (2)
Evidence codes: IEA electronic annotation

Associated genes (1):
- ACT1 (actin): implicated via orthology, IEA based on ACTB (Hsa)

Further genes annotated to more specific terms (8):
TOR2, TEP1, RHB1, BIM1, SEC23, TUB2, TOR1, SCH9
